GO term: histone H3K4 dimethyltransferase activity
Species: Danio rerio
Database: Gene Ontology annotations
Description: Catalysis of the reaction: L-lysyl4-[histone H3] + 2 S-adenosyl-L-methionine = 2 H+ + N6,N6-dimethyl-L-lysyl4-[histone H3] + 2 S-adenosyl-L-homocysteine. This reaction is the successive addition of two methyl groups to the unmethylated lysine residue at position 4 of histone H3, producing histone H3K4me2.
Identifier: GO:0140946
Synonyms: histone H3K4 dimethylase activity; histone lysine N-dimethyltransferase activity (H3-K4 specific)
Parent terms: is a histone H3K4 methyltransferase activity
Aspect: molecular function
Evidence codes: IEA electronic annotation

Genes annotated directly (1):
- nsd3 (nuclear receptor binding SET domain protein 3): enables, IEA
